Pikfyve
Mus musculus, miEAA, miRTarBase mature

microRNAs (2):
mmu-miR-340-5p, mmu-miR-9-5p
